HOXA7 (homeobox A7)
Homo sapiens, ChEA3 tissue library, lymphatic

Content: genes co-expressed with the factor in samples of this tissue

Co-expressed genes (300):
HOXA3 SELENON SPAAR RP11-1223D19.2 HOXB7 SNAPC1 FAM187A RCN1 TRIOBP RP11-1223D19.1 REP15 MTRF1L CLDN34 ZNRF2P2 DDN DNAAF4 HOXA9 AC027682.1 SMAD1 AC027612.6 MGAT2 AC108938.5 SYNJ2BP-COX16 LINC03124 RCN1P2
ULK4P2 RP11-236F9.2 GPR162 RP13-512J5.1 SEC22B LRRC7 CR848007.2 KIAA1191 ZBTB45P1 AC016582.2 RP4-777O23.3 SCAMP1 RP3-461F17.3 CYP4F25P NBDY RP11-50E11.2 RP11-403I13.9 LMLN CCDC196 TSTD3P ALX3 RP11-23J9.6 RP11-403I13.4 RP13-33H18.1 RP11-249L12.1
RP11-104G3.2 RP11-407P15.1 RP11-55J15.2 SMURF2P1 ST7 XXBAC-BPG32J3.20 RP11-69H7.2 PFN1P6 UBXN8 PPP1R2P1 RP11-611O2.3 AC004381.8 ST3GAL1P1 RP11-574E24.3 RP11-23J9.7 C16orf82 NR2E3 XX-FW81066F1.2 OR2C3 PFN1P3 RP11-423H2.1 NUPR2 RPL23AP87 GPR79P H3P4
RPS21P4 CST13P CATSPERZ ADRB3 PKD1L3 C1QTNF9B CSPG4P5 OR5BK1P CD99P1 PPP1R2 TUBA3C RP11-266K4.1 RNY4P13 RP11-382B18.5 RP11-262H14.11 PRM2 SUGT1P1 GCSHP3 CCPG1 E2F4 GLUD1P2 BP-2171C21.2 ZNF629 CXorf51B TP53TG3D
RP13-210D15.9 LINC00674 AC025263.3 DEFB109D POLDIP2 INHCAP RP11-402G3.3 SEPTIN14P19 MRPL35P3 SLC30A5 RAB3A CTD-2666L21.1 RP1-152L7.5 AC000095.12 STRIP1 RP5-937E21.8 BMS1P21 PAIP2 PSPC1P1 RP11-756A22.7 RP11-505K9.4 SULT1A2 RP11-108M9.5 YTHDF3 RBBP4P2
CCDC192 BMS1 RP11-84A14.6 PDPK2P ABHD16A RP11-123K3.4 PDZK1P1 PTCHD3P1 INCA1 NKX6-2 RP11-369J21.13 AC010547.9 ACSM4 RP11-458D21.5 PRSS51 ZBTB45 PPP1R2B RP11-553K23.2 RP11-250H24.2 ERVMER34-1 RAB1B UCHL3 AC096579.13 RP11-111F5.5 OR2A1
CT83 RPL23AP34 HCG27 TRGV1 UBE2L3 FTCDNL1 H2BC1 TAS2R1 RP11-322N21.2 BMS1P3 RPL23AP53 CCDC150P1 RP3-511B24.5 RFPL1 HSFY2 TPTE CCDC197 DCAF8L2 AC005779.2 RP11-244E17.1 ADAM7 TSSK1B BBOF1 SUGT1 ATE1OSP
NSFL1C GS1-259H13.13 MRPL36 SMIM10L2B VPS11 CSPG4P11 RP11-453E17.3 OBI1 AC007272.3 AGAP12P ESRRAP2 RP11-145E5.5 AC009120.3 ADAM20P1 ZBED3 LRRC37BP1 RP11-755J8.1 AF011889.5 ZNF883 RP11-690I21.3 TRPC5OS KCTD11 RP11-343C2.9 RP11-402G3.5 DEFB109A
RP11-474N8.9 AC023908.1 ANKRD20A5P CSNK2A1 RPSAP65 ANKRD18CP ANKRD20A1 RP11-215A19.2 RP11-74M13.5 BMS1P4 GFER GPAA1P2 IGLL3P TAOK1 PINK1 ANKRD20A2P TMEM191B RP11-343C2.7 GNRHR CSNK1G1 EIF2B2 KIAA1614 IFT70B SMIM2 RAB28P5
ZNF705EP RP11-6B6.3 POFUT1 SRP54-AS1 RP11-795F19.5 UBE2Q2 RP11-27I1.4 PDXDC1 OR7E47P CCDC181 PFN1P4 AC008694.3 AC093642.5 ERMAP CT62 NPPA CH17-270A2.2 XXBAC-BPG181B23.6 RFX4 BMS1P7 NBPF1 AAMDC TUBA1B AMMECR1L OS9
RP11-211N8.3 HAPSTR1 RP1-37E16.12 AC007875.2 CAPN5 GS1-114I9.3 RP11-697N18.3 RP11-475I24.9 TMEM231 INSL6 RP11-141C7.2 MRPS31P4 CCDC86 LAP3 LBX2 AC010980.2 HCG22 DONSON OVCA2 MLEC RP11-96L14.7 CERS6 RP11-113D6.10 CTD-2547E10.6 KCNJ13
OR5BA1P RP11-1036E20.7 SPNS1 RP1-172N19.1 CCDC180 INTS12 RP11-128B16.5 RNASE11 RP4-758J24.4 FAM91A1 TMEM202 RAB40A SNX18P26 AC213203.1 SERGEF CENPBD1P ZNF518A SLC12A5 RP11-96C23.11 NAA60 SUGT1P3 GLUD1P3 RP1-172H20.4 PLA2G15 AC144568.4
